Compound: GW810578X
Species: Homo sapiens
Database: Probes & Drugs

Targets (15):
- CDKL5 (cyclin dependent kinase like 5): inhibitor; biochemical pActivity 6.9
- CDK7 (cyclin dependent kinase 7): inhibitor; biochemical pActivity 5.76
- CLK1 (CDC like kinase 1): inhibitor; biochemical pActivity 7.14
- TGFBR2 (transforming growth factor beta receptor 2): inhibitor; biochemical pActivity 7.16
- ERCC2 (ERCC excision repair 2, TFIIH core complex helicase subunit): inhibitor; biochemical pActivity 5.74
- GSK3B (glycogen synthase kinase 3 beta): inhibitor; biochemical pActivity 6.55
- CDK4 (cyclin dependent kinase 4): biochemical pActivity 6.6
- DYRK1A (dual specificity tyrosine phosphorylation regulated kinase 1A): inhibitor; biochemical pActivity 5.85
- CLK4 (CDC like kinase 4): inhibitor; biochemical pActivity 7.09
- CDK2 (cyclin dependent kinase 2): biochemical pActivity 8.0
- PIP4K2C (phosphatidylinositol-5-phosphate 4-kinase type 2 gamma): inhibitor; biochemical pActivity 5.65
- FLT3 (fms related receptor tyrosine kinase 3): inhibitor; biochemical pActivity 6.29
- GSK3A (glycogen synthase kinase 3 alpha): inhibitor; biochemical pActivity 6.14
- CDK9 (cyclin dependent kinase 9): inhibitor; biochemical pActivity 6.34
- CAMK1G (calcium/calmodulin dependent protein kinase IG): inhibitor; biochemical pActivity 6.28
